Nystagmus, continuous pendular
Homo sapiens, Enrichr library DisGeNET

Set type: genes associated with a disease
Resource: https://www.disgenet.org

Genes (18):
ATF6, HMGB3, TENM3, RPGR, CNGA3, CRB1, FRMD7, RPGRIP1, NT5C2, PDE6C, CRX, OPN1MW, NUP62, GNAT2, CNGB3, AIPL1, PDE6H, OPN1LW
